PRRT3 (Homo sapiens): relations recorded in MSigDB transcription factor motif sets

PRRT3 has its expression controlled by LEF1; SP1; SP3.